# heart valve formation (GO:0003188)

Organism: Danio rerio
Source: FishEnrichr library GO Biological Process GeneRIF
Set type: genes linked to the term through PubMed papers that mention both

Genes (9):
fn1b, has2, heg1, id4, klf2a, krit1, med10, nr2f1a, tbx2b
